# 4-hydroxybutyrate receptor activity

Organism: Homo sapiens
Source: Gene Ontology annotations
Aspect: molecular function
Evidence codes: IDA direct assay

Combining with 4-hydroxybutyrte to initiate a change in cell activity.

Genes annotated directly (1):
- SLC52A2 (solute carrier family 52 member 2): enables, IDA PMID:17197387

Identifier: GO:0062124
Synonyms: gamma-hydroxybutyrate receptor activity
Parent terms: is a signaling receptor activity
